Organism: Homo sapiens
Source: Harmonizome dataset DisGeNET Gene-Disease Associations
Set type: disease
Association: gene-disease associations curated from genetic association studies
Measurement: genetic association by data aggregation from genome-wide association and other genetic association studies

Genes (51):
- ANK1 (ankyrin 1)
- DHODH (dihydroorotate dehydrogenase (quinone))
- EPB42 (erythrocyte membrane protein band 4.2)
- CD44 (CD44 molecule (IN blood group))
- AQP1 (aquaporin 1 (Colton blood group))
- FOLH1 (folate hydrolase 1)
- UGT1A1 (UDP glucuronosyltransferase family 1 member A1)
- EMC10 (ER membrane protein complex subunit 10)
- UGT1A8 (UDP glucuronosyltransferase family 1 member A8)
- GSR (glutathione-disulfide reductase)
- SPTB (spectrin beta, erythrocytic)
- APC (APC regulator of Wnt signaling pathway)
- UGT1A7 (UDP glucuronosyltransferase family 1 member A7)
- GYPB (glycophorin B (MNS blood group))
- HFE (homeostatic iron regulator)
- SPTA1 (spectrin alpha, erythrocytic 1)
- HK1 (hexokinase 1)
- G6PD (glucose-6-phosphate dehydrogenase)
- SLC4A1 (solute carrier family 4 member 1 (Diego blood group))
- PGK1 (phosphoglycerate kinase 1)
- SLC26A8 (solute carrier family 26 member 8)
- SLC26A7 (solute carrier family 26 member 7)
- UGT1A6 (UDP glucuronosyltransferase family 1 member A6)
- UGT1A4 (UDP glucuronosyltransferase family 1 member A4)
- DMTN (dematin actin binding protein)
- TNF (tumor necrosis factor)
- CD47 (CD47 molecule)
- RPS19 (ribosomal protein S19)
- JAK2 (Janus kinase 2)
- UGT1A10 (UDP glucuronosyltransferase family 1 member A10)
- FGFR1 (fibroblast growth factor receptor 1)
- CASR (calcium sensing receptor)
- GYPE (glycophorin E (MNS blood group))
- TBP (TATA-box binding protein)
- GOLM1 (golgi membrane protein 1)
- CD55 (CD55 molecule (Cromer blood group))
- MPP1 (MAGUK p55 scaffold protein 1)
- PRDX2 (peroxiredoxin 2)
- CAD (carbamoyl-phosphate synthetase 2, aspartate transcarbamylase, and dihydroorotase)
- DHFR (dihydrofolate reductase)
- KLF1 (KLF transcription factor 1)
- ABCB11 (ATP binding cassette subfamily B member 11)
- BCAM (basal cell adhesion molecule (Lutheran blood group))
- SLC26A6 (solute carrier family 26 member 6)
- SPRR2A (small proline rich protein 2A)
- ACTB (actin beta)
- MINDY4 (MINDY lysine 48 deubiquitinase 4)
- ST8SIA4 (ST8 alpha-N-acetyl-neuraminide alpha-2,8-sialyltransferase 4)
- GYPA (glycophorin A (MNS blood group))
- GAPDH (glyceraldehyde-3-phosphate dehydrogenase)
- UMPS (uridine monophosphate synthetase)

Set: Hereditary Spherocytosis
A congenital hemolytic anemia characterized by the production of red blood cells with a sphere shape, rather than the normal biconcave disk shape. (Human Disease Ontology, DOID_12971)
Link: https://www.disgenet.org/browser/0/1/0/C0037889
